arthrogryposis, distal, with impaired proprioception and touch
Homo sapiens, GenCC gene-disease validity submissions

Identifier: MONDO:0014941

Genes (1):
- PIEZO2 (piezo type mechanosensitive ion channel component 2): moderate (autosomal recessive, Ambry Genetics); definitive (autosomal recessive, Illumina) PMID:25471886 PMID:26551544; strong (autosomal recessive, Labcorp Genetics (formerly Invitae)) PMID:27653382 PMID:27843126; definitive (autosomal recessive, G2P) PMID:27607563 PMID:27653382; 2 more
